Fanconi-Bickel Syndrome
Rattus norvegicus, PathWhiz, Enrichment Map gene sets

Identifier: PW122116
Note: members projected from human orthologs

Genes (10):
Galm G6pc1 Hk2 Pfkm Aldoa Tpi1l2 Pgam2 Gpi Pklr Eno1
